microRNA set: Highly expressed in Endothelial cell
Species: Rattus norvegicus
Database: miEAA, Cellular miRNAome Highly expressed mature

microRNAs (14):
rno-let-7c-5p rno-miR-126a-5p rno-miR-10a-5p rno-miR-181a-5p rno-miR-100-5p rno-let-7f-5p rno-miR-22-3p rno-miR-10b-5p rno-miR-27a-3p rno-miR-222-3p rno-miR-126a-3p rno-miR-191a-5p rno-miR-21-5p rno-miR-30a-5p
